Organism: Homo sapiens
Source: Enrichr library DepMap WG CRISPR Screens Broad CellLines 2019
Set type: genes whose CRISPR knockout reduces the fitness of a cancer cell line
Resource: https://depmap.org/

Genes (376):
SSB, GLRX3, PAK2, SAMD4A, SOX10, DPPA2, UGP2, GPAT2, WWTR1, PPP1R14B, NEK2, XYLT2, LURAP1, HSPA8, ALG12, UTP6, POLE3, NEMF, TRNP1, NDUFB7, CCDC106, ITGB5, ACSL3, TRIM37, TANK,
MED23, MCM10, INO80B, TIPRL, HAPLN4, TRIR, CBLN1, MYCBP, MEN1, KCND3, TRIP13, VPS39, TMEM41B, EXOC2, BET1, ALG9, FNDC5, FECH, NCOA4, ZBTB7A, C19orf25, AGO1, ISYNA1, H1-4, SERF2,
SUZ12, CLPS, CHLSN, HNRNPF, TRNAU1AP, KHDRBS1, CRAMP1, PEF1, YWHAZ, DOCK7, RBX1, MAFK, FAHD2A, DCAF6, AGO2, ZC3H13, RNF123, UCHL5, ARID3A, SULT6B1, TRIM54, SYNCRIP, B4GALT5, YJEFN3, PPM1J,
CCDC6, EIF3J, VPS52, PIGO, EED, ARMH1, YPEL1, UBIAD1, ACOT12, PRODH2, DNAJB11, CERS2, STK11, PCSK9, MED24, EXT2, KDF1, TGOLN2, PRR15L, MEMO1, WDTC1, AHCYL1, SLFNL1, EGLN2, VAPA,
TAF5L, ACD, UCN, TMEM240, RRAGA, FAM229A, TMED10, BLTP2, COG6, CDK4, VPS36, MAPK14, TBX21, LRRC46, USH1G, LIMS1, MACIR, CEP97, ACTR3, GON4L, H2BC3, ZNF133, NPC1, NRBF2, DNAJC13,
NSRP1, PARN, HAPLN2, ST20, KRTDAP, HPCA, EXTL1, EXTL2, TNFRSF8, MAD2L1BP, NFIC, EMC2, CHTF18, KMT2D, LIG1, VPS54, CHKA, TRAPPC2L, TYMS, CLDN19, MTF1, SDF2L1, GOLGA6L6, H2BC18, KCTD10,
DOLPP1, KDELR2, BRD2, HNRNPCL1, TMEM82, ELMO2, KDM4A, GSTM4, SLC25A1, ZNF335, COP1, GPHRA, SRD5A3, LIN54, UBE2J2, ITGAV, ABT1, HOXD11, TAF13, VPS72, NPIPA5, DSCC1, MAPRE1, PIGV, RNASEH2A,
ELAVL1, MINDY2, CHST8, COG7, CIRSR, ELOVL1, LDLR, PRAMEF5, SPNS1, KPNA6, NR0B2, H2BC15, DPM1, ODR4, KMT2B, SLC2A1, TECR, TOX4, OPA1, IFNLR1, OVGP1, PRODH, IGSF3, TAF12, TUBA3D,
ESPN, DDA1, HAO2, UPF3A, PI4KB, LTBP3, NSUN4, RANBP3, ZC3H3, VPS37C, MGAT1, FBXW11, H2AC18, GOLGA8R, DMRTA2, YTHDF2, MAEA, OSBPL7, JUN, VPS16, GANAB, DNAJC16, IER3, OR4N2, TTC22,
DPPA5, PCM1, PIGH, PTMA, SCRN2, AKIRIN1, TRIM46, FOXL2, SAP130, XRCC1, CEP68, SLC30A7, SUDS3, DNAJC19, IL12RB2, ARL8B, ATP6V0D1, RPL13A, TP53I3, FANCM, MZF1, TMEM69, KRTCAP2, NDUFA5, COA5,
H3C1, SLBP, DPY30, MICOS13, GPR61, CCP110, CDYL, DENND2C, POLR1G, CDC25B, ATG9A, NBPF6, NDUFB3, RGPD2, ANKRD54, SMARCA5, SET, TVP23C, CEP55, MT2A, RHPN1, PRAMEF17, PLEKHN1, FAAP24, ACACA,
WDR54, DET1, WDR83OS, COQ7, TAF6L, UFC1, CEBPA, MRPL24, UBE2G2, MOGS, AGBL4, RER1, PDZK1IP1, SECISBP2L, HCRTR1, SLC3A2, VCPIP1, REEP1, PNRC2, SP2, TEKT2, DPM3, SDHAF1, SYVN1, RPS6KA1,
CFAP144, NFE2L2, TM9SF2, COPS9, HAP1, DMKN, SPTSSA, MTA2, PMM2, ARMC6, KCNA10, LIN52, TMEM127, ZNF511, ALX3, ATP1B3, POLE4, ARID5A, PPIAL4D, CCNC, DNMT1, KRT31, TSSK3, KLF7, PTDSS1,
REST, MON2, AUP1, MZT2A, LSM10, LAMTOR1, CDRT15P3, TMEM64, JTB, BTF3, MEX3A, CTU1, MED25, EPS8L3, ARF1, ADPRS, ALG6, SLC38A11, PABIR1, ACTR5, RHOA, DERL2, NFAT5, HS6ST1, ZNHIT1,
RHEB, LST1, RNF103, SLC4A7, APC, RETSAT, MCRS1, TRAPPC13, PRPF39, OVOL2, DCAF15, SGPP1, RPP25L, MRPS15, HNRNPA0, FCGR1BP, ZC3H11A, AP1G2, RAB10, KNTC1, ARPC2, SPTLC2, ADAR, RPUSD3, KIF20A,
DPH2

Gene list: NCI-H2452
